# bendroflumethiazide

Organism: Homo sapiens
Source: DrugCentral

Targets (5):
- CA1 (carbonic anhydrase 1): enzyme
- CA2 (carbonic anhydrase 2): enzyme
- CA4 (carbonic anhydrase 4): enzyme
- KCNMA1 (potassium calcium-activated channel subfamily M alpha 1): ion channel
- SLC12A3 (solute carrier family 12 member 3): inhibitor; mechanism of action; pA2 8.3; transporter
